Organism: Homo sapiens
Source: TFLink, small-scale evidence

Targets (45):
- BCL2A1 (BCL2 related protein A1): chromatin immunoprecipitation assay, inferred by curator [GTRD, TRRUST]; PMID 11880364, 29087512, 27924024
- BCL2L1 (BCL2 like 1): chromatin immunoprecipitation assay, inferred by curator [GTRD, TRED]; PMID 27924024, 17202159
- BIRC3 (baculoviral IAP repeat containing 3): chromatin immunoprecipitation assay, inferred by curator [GTRD, TRRUST]; PMID 11880364, 29087512, 27924024
- CCL2 (C-C motif chemokine ligand 2): electrophoretic mobility shift assay, inferred by curator [HTRI, TRED, TRRUST]; PMID 9388261, 10469356, 17202159, 29087512, 22900683
- CCL5 (C-C motif chemokine ligand 5): chromatin immunoprecipitation assay, inferred by curator [GTRD, TRED, TRRUST]; PMID 11259372, 17202159, 29087512, 27924024
- CD40LG (CD40 ligand): electrophoretic mobility shift assay, inferred by curator [HTRI, TRED, TRRUST]; PMID 17202159, 29087512, 11160303, 22900683
- CD74 (CD74 molecule): chromatin immunoprecipitation assay, electrophoretic mobility shift assay, inferred by curator [GTRD, HTRI]; PMID 27924024, 22900683, 8164652
- CDH13 (cadherin 13): inferred by curator [TRED]; PMID 17202159
- CDKN1A (cyclin dependent kinase inhibitor 1A): chromatin immunoprecipitation assay, inferred by curator [GTRD, TRRUST]; PMID 15566959, 29087512, 27924024
- CR2 (complement C3d receptor 2): chromatin immunoprecipitation assay, electrophoretic mobility shift assay, inferred by curator [GTRD, HTRI]; PMID 27924024, 12444129, 22900683
- CRP (C-reactive protein): chromatin immunoprecipitation assay, inferred by curator [HTRI, TRRUST]; PMID 29087512, 18684932, 22900683
- CSF2 (colony stimulating factor 2): inferred by curator [TRED]; PMID 17202159
- CSRP1 (cysteine and glycine rich protein 1): chromatin immunoprecipitation assay, inferred by curator [GTRD, TRED, TRRUST]; PMID 17202159, 29087512, 27924024, 14522018
- CXCL1 (C-X-C motif chemokine ligand 1): inferred by curator [TRED]; PMID 17202159
- CXCL2 (C-X-C motif chemokine ligand 2): inferred by curator [TRED]; PMID 17202159
- CXCL3 (C-X-C motif chemokine ligand 3): chromatin immunoprecipitation assay, inferred by curator [GTRD, TRED]; PMID 27924024, 17202159
- CXCL8 (C-X-C motif chemokine ligand 8): inferred by curator [TRED]; PMID 17202159
- EGFR (epidermal growth factor receptor): inferred by curator [TRED]; PMID 17202159
- EPHB2 (EPH receptor B2): chromatin immunoprecipitation assay, electrophoretic mobility shift assay, inferred by curator [HTRI, TRRUST]; PMID 29087512, 22900683, 19621336
- F3 (coagulation factor III, tissue factor): chromatin immunoprecipitation assay, inferred by curator [GTRD, TRED, TRRUST]; PMID 17202159, 11057875, 29087512, 27924024
- FOXP3 (forkhead box P3): inferred by curator [IntAct_via_DoRothEA]; PMID 20064449, 24234451
- ICAM1 (intercellular adhesion molecule 1): chromatin immunoprecipitation assay, electrophoretic mobility shift assay, inferred by curator [GTRD, HTRI, TRED, TRRUST]; PMID 7957928, 10706725, 10926553, 27924024, 10837365, 17202159 and 2 more
- IER3 (immediate early response 3): chromatin immunoprecipitation assay, inferred by curator [GTRD, HTRI, TRRUST]; PMID 12360408, 22900683, 29087512, 27924024
- IFNG (interferon gamma): electrophoretic mobility shift assay, inferred by curator [HTRI, TRED]; PMID 17202159, 22900683, 1542667
- IFNL1 (interferon lambda 1): inferred by curator [IntAct_via_DoRothEA]; PMID 22058416, 24234451
- IL10 (interleukin 10): inferred by curator [TRRUST]; PMID 29087512, 9310124
- IL12B (interleukin 12B): inferred by curator [TRED, TRRUST]; PMID 10657616, 17202159, 29087512
- IL1B (interleukin 1 beta): inferred by curator [TRED, TRRUST]; PMID 17202159, 29087512, 8413223
- IL2 (interleukin 2): inferred by curator [TRED, TRRUST]; PMID 17202159, 29087512, 8920856
- IL2RA (interleukin 2 receptor subunit alpha): inferred by curator [TRED, TRRUST]; PMID 1508203, 17202159, 29087512
- IL6 (interleukin 6): inferred by curator [TRED, TRRUST]; PMID 17202159, 29087512, 1372388
- IRF4 (interferon regulatory factor 4): chromatin immunoprecipitation assay, inferred by curator [GTRD, TRED]; PMID 27924024, 17202159
- JAG1 (jagged canonical Notch ligand 1): inferred by curator [TFactS_via_DoRothea]; PMID 22761861, 10329626
- JUN (Jun proto-oncogene, AP-1 transcription factor subunit): inferred by curator [TRED]; PMID 17202159
- KLK3 (kallikrein related peptidase 3): inferred by curator [TRRUST]; PMID 29087512, 17011549
- KLKB1 (kallikrein B1): inferred by curator [TRRUST]; PMID 29087512, 17011549
- MYC (MYC proto-oncogene, bHLH transcription factor): chromatin immunoprecipitation assay, inferred by curator [FANTOM4_via_DoRothEA, GTRD]; PMID 27924024, 12471115, 20211142
- NFKB1 (nuclear factor kappa B subunit 1): chromatin immunoprecipitation assay, inferred by curator [FANTOM4_via_DoRothEA, GTRD]; PMID 27924024, 9190210, 20211142
- NFKBIA (NFKB inhibitor alpha): chromatin immunoprecipitation assay, inferred by curator [FANTOM4_via_DoRothEA, GTRD, TRED]; PMID 17202159, 20211142, 27924024, 8262046
- PRSS8 (serine protease 8): inferred by curator [TRED]; PMID 17202159
- PTGS2 (prostaglandin-endoperoxide synthase 2): inferred by curator [TRED]; PMID 17202159
- SELE (selectin E): electrophoretic mobility shift assay, inferred by curator [HTRI, TRRUST]; PMID 12408953, 29087512, 22900683
- SOD2 (superoxide dismutase 2): chromatin immunoprecipitation assay, inferred by curator [GTRD, TRRUST]; PMID 11880364, 29087512, 27924024
- TNFAIP3 (TNF alpha induced protein 3): chromatin immunoprecipitation assay, inferred by curator [GTRD, TRRUST]; PMID 11880364, 29087512, 27924024
- TNFSF10 (TNF superfamily member 10): chromatin immunoprecipitation assay, inferred by curator [GTRD, TRED]; PMID 27924024, 17202159

Transcription factor: REL (REL proto-oncogene, NF-kB subunit)
